GO term: protein-lipid complex remodeling
Species: Saccharomyces cerevisiae S288C
Database: Gene Ontology annotations
Description: The acquisition, loss or modification of a protein or lipid within a protein-lipid complex.
Identifier: GO:0034368
Synonyms: protein-lipid complex remodelling
Parent terms: is a protein-containing complex remodeling; is a protein-lipid complex organization
Aspect: biological process
Evidence codes: IMP mutant phenotype

Genes annotated directly (1):
- BST1 (Bst1p): involved in, IMP PMID:27325793
